Organism: Homo sapiens
Source: Harmonizome dataset Pathway Commons Protein-Protein Interactions
Set type: interacting protein
Association: protein-protein associations from low-throughput or high-throughput protein-protein interaction data
Measurement: association by data aggregation

Genes (243):
SUMO1, PLEKHA4, H2AB1, RCHY1, RPL30, SENP6, H2AC25, ACTA1, HDGF, TAF15, SCFD1, BCL3, NMI, ING1, CASTOR3P, DUSP23, PPARG, FUS, RSL1D1, SNRPD2, EAF1, EFNA1, NBN, NR1D2, KLF4,
H2AC4, SYN1, SMARCC1, HABP4, H2BC13, OGFOD2, CDK1, NOD2, CDKN1A, STAT3, H2AC6, MORF4L2, LRP1, IK, KAT8, PML, INO80, LDHA, CBX8, NR3C1, H4C6, INO80E, HSPA1L, ING3, RELA,
HSP90AA1, ATM, H2BC17, H2BC11, SMARCA2, PLSCR4, HNRNPH3, CDC42, ERVK-19, MRGBP, H3C15, MAP3K1, H2AC20, MYCN, CEBPA, TCF3, MTUS2, HDAC3, H2AC7, CEP126, YWHAG, NFRKB, SMARCA4, SRCAP, EPC1,
HSPA1B, CDKN2A, AARSD1, TRIM68, RAD50, TP73, CCT7, CREB1, CRELD1, IL9R, ACTR5, UHRF1, TRRAP, LMNA, SNAPIN, ATXN1, H2BC7, H2BC14, ZNHIT1, GSK3B, HSP90AB1, PDCD5, H2AC21, GADD45G, E2F5,
CCNB1, APLP2, INO80B, PRKDC, TFPT, ACTR6, BMI1, NDUFV2, RB1, SRF, E2F4, MYC, TNK2, H3C2, ZNF24, DNTTIP2, TP53, RBPJ, MDM2, CHEK1, MEAF6, FKBPL, GAPDH, MAX, APBB1,
UBE2I, SLC1A2, FAM135B, ZBTB7B, PITX2, H2AC13, CCDC106, ARIH2, GET4, H2BC12, PRKCE, CDK5RAP2, RRM2, SAT1, EP300, H2BC12L, GEMIN7, MAD2L1BP, H2BC15, SRSF2, H2AZ1, ESR2, CREBBP, MED12, TRIB3,
POLR3F, DNMT1, GSTO1, RGL2, CSTF2, FOXP3, H2BC26, H2BC21, TELO2, ANTKMT, HDAC7, NAP1L5, ACTG1, RFLNB, PLAGL2, HINT1, RUVBL2, LRIF1, H2AC12, SP1, HDAC1, TNNT1, RIOX1, IL4R, UBTF,
C1orf174, MYOD1, H3-3A, AR, ESR1, INO80C, NOTCH1, EPC2, HAP1, RUVBL1, ANGPTL4, SIRT1, BRD8, TRIM29, ACTB, EDNRA, RORA, MLF2, ETV6, KAT2A, CEP164, SIAH2, H2AC19, ATF2, NFKB1,
ZEB1, PLA2G4A, APLP1, FANCD2, APP, YEATS4, DLEU1, EP400, ARID1B, DMAP1, MYB, H2AC1, E2F1, VHL, ACTR8, H2BC9, MORF4L1, H2AC14, ZBTB8A, H2AX, H3-4, ALOX12, MRE11, CUL3, COXFA4L2,
TBX5, EWSR1, VPS72, CCDC8, MED4, RRM1, UBC, ACTL6A, BARD1, PCNA, ACTG2, PTPN4, H2BC3, USP7, PTPRS, POLE2, H2BC5, H2BC1

Gene set: KAT5
K(lysine) acetyltransferase 5. The protein encoded by this gene belongs to the MYST family of histone acetyl transferases (HATs) and was originally isolated as an HIV-1 TAT-interactive protein. HATs play important roles in regulating chromatin remodeling, transcription and other nuclear processes by acetylating histone and nonhistone proteins. This protein is a histone acetylase that has a role in DNA repair and apoptosis and is thought to play an important role in signal transduction. Alternative splicing of this gene results in multiple transcript variants. [provided by RefSeq, Jul 2008] (NCBI Entrez Gene Database, 10524)
Link: http://www.ncbi.nlm.nih.gov/gene/10524
